GO term: peptidoglycan lytic transglycosylase activity
Species: Escherichia coli K-12
Database: Gene Ontology annotations
Description: Catalysis of the cleavage of a peptidoglycan chain into a peptidoglycan chain with N-acetyl-1,6-anhydromuramyl-[peptide] at the reducing end + a peptidoglycan chain with N-acetylglucosamine at the non-reducing end. Includes endolytic transglycosylase activity that fragments the glycan chain internally and exolytic transgylcosylase activity that cleaves a terminal disaccharide from the end of the glycan strand.
Identifier: GO:0008933
Parent terms: is a carbon-oxygen lyase activity, acting on polysaccharides; is a peptidoglycan muralytic activity
Child terms with annotated genes: lytic endotransglycosylase activity (7)
Aspect: molecular function
Evidence codes: EXP inferred from experiment; IBA biological aspect of ancestor; IDA direct assay; IEA electronic annotation; NAS non-traceable author statement

Genes annotated directly (8):
- emtA (lytic murein transglycosylase E): enables, IDA PMID:23421439; IEA
- mltA (membrane-bound lytic murein transglycosylase A): enables, IDA PMID:23421439; IDA PMID:8288527; EXP PMID:9287002; IBA
- mltB (membrane-bound lytic murein transglycosylase B): enables, IDA PMID:18700763; IDA PMID:23421439; IBA
- mltC (membrane-bound lytic murein transglycosylase C): enables, IDA PMID:23421439; IDA PMID:9158737; IEA
- mltD (membrane-bound lytic murein transglycosylase D): enables, NAS PMID:10843862; IDA PMID:23421439; IEA
- mltF (membrane-bound lytic murein transglycosylase F): enables, IDA PMID:18234673; IDA PMID:23421439; IEA; IBA
- mltG (endolytic murein transglycosylase): enables, EXP PMID:26507882; IEA
- slt (soluble lytic murein transglycosylase): enables, IDA PMID:1938883; IDA PMID:23421439; IDA PMID:357; IDA PMID:7018908; 1 more

Further genes annotated to more specific terms (1):
- rlpA (rare lipoprotein RlpA)
